# DLX1 (distal-less homeobox 1)

Organism: Homo sapiens
Source: ChEA3 tissue library, innate immunity
Content: genes co-expressed with the factor in samples of this tissue

Co-expressed genes (300):
PRAC2, TCL1B, ATAD2, SIGLEC28P, ADAMTS18, SIGLEC29P, ARHGAP11A, AC005682.6, IFITM5, MNX1, RP11-325P15.1, CYB5B, SLFN13, TCL1A, SF3B3, TOP2A, RUMY3, SRPK1, NLRP6, TUBA8, SNX18P7, XK, CENPF, DUSP5P1, BUB1,
TRDJ3, NCAPG2, CCDC68, NUF2, PBK, HOXB4, GINS1, TRDC, RP11-326C3.4, TPX2, NUP205, ONECUT2, GLT1D1, KIF2C, RPL12P10, LCT, KNTC1, KIF14, KNL1, ASPM, NKD2, RP11-551L14.8, C12orf75, TICRR, GAS2,
ZBED1P1, STIL, CDCA2, BRI3BP, CSE1L, SHCBP1, PARPBP, GTSF1, NUP160, TIMELESS, HMMR, BAIAP2L1, CEP55, KIF11, AURKA, CIP2A, PRC1, HSP90AB1, CDC25A, DTL, HEATR1, EPRS1, NCAPD2, NUSAP1, TTK,
RP11-599J14.2, MND1, NEK2, TRDJ2, XPO5, CDH17, ESYT2, PRR11, RFWD3, FANCI, WNT10B, VARS1, MCM6, FANCB, RUMY4, RP11-540B6.3, POLQ, ANAPC1, BAZ1B, E2F8, HMGA1P8, DBF4, PRKDC, RAD54L, TFDP1,
BUB1B, ORC1, METAP1D, ERLEC1P1, MCM4, RUMY2, UBE2T, TUBB, TMPO, MKI67, ANLN, MYBPC2, TBX20, NUP153, KPNA2, RP11-415I12.2, BRCA1, CCT3, PDLIM1, AMBN, RP11-22B23.2, NCAPD3, UTP20, NCAPG, DLGAP5,
SKA3, RPL4, BNIP3P11, UCK2, MBTPS1, LBR, DDN, DNAJC12, DNTT, PGGHG, MYB, VN1R42P, ZNF705EP, MCM8, CCT2, MYBPH, GMNN, CDC6, TPD52, GART, KIF15, KAZALD1, KARS1, TIGD4, VIRMA,
MYBL2, ZNRF2P2, BRIX1, ARHGAP42, PLK4, PAICS, TRDJ4, SMC2, TSSK5P, USP10, SPAG5, HRC, BLM, RP11-38J22.2, FAM81A, BORA, MTFR2, RPL6, CENPA, AHCTF1, NUP155, DEPDC1, MDC1, CCT5, URB2,
RP11-520B13.8, ABCB10, FAM220CP, RAN, XRN2, CHAF1A, PUS7, CDCA8, ZNF318, TUBA1B, NELFCD, AC108463.2, ACRV1, ARF3, KCNMB2, RP11-381E24.1, PKN3, C5orf34, NAT10, UTP4, RP11-551L14.7, SGO2, TDRD1, ESPL1, FAM111B,
CENPN, HCAR1, SMARCD1, MAD2L1, AKAP8P1, SNX25P1, ILF2, NRDC, KLRC4-KLRK1, SPDYE12, DIPK1C, MPHOSPH9, FDFT1, CBX2, NUP210, KIF20B, DKC1, PARP1, NBPF13P, CKS2, MELK, MCM7, PIP5K1A, SERHL2, GOLGA8UP,
INCENP, CTD-2313N18.7, RINT1, ERCC6L, PGAM5, DNA2, SLC7A6, PDCD11, DHX9, DHX15, SKAP1, TMEM183A, OXCT2, SIX4, GCSHP5, PDS5A, PTMA, SPDL1, KIFC1, NNT, EXO1, SIX1, TRIM26BP, CCNB1IP1, WDHD1,
NOL11, SFMBT2, PRPF19, WDR75, SMC4, ACLY, RP11-703I16.3, MYLK, RPL7, RP11-382B18.5, GEMIN5, GMPS, CS, VN1R51P, CENPE, CCNB1, IGLL1, RBL1, DCLRE1A, SHQ1, CAND1, UBE2C, MBL1P, KIF18A, RPLP0,
KIF4A, FOXM1, SENP1, RP11-603J24.9, HSPD1, KCNS3, DAZL, RAD54B, LRRC59, RP11-420C9.1, CH507-236L23.2, CH507-338C24.2, MCM10, RACGAP1, CENPH, EIF3E, UHRF1, AC006130.4, RRM1, FARSB, ARMH1, TTF2, USP1, DEK, CKAP2
